# Glycogen Synthetase Deficiency

Organism: Mus musculus
Source: PathWhiz, Enrichment Map gene sets
Note: members projected from human orthologs

Genes (11):
Pgm2l1, Ugdh, Ugt2b1, Gpi1, Ugp2, Hk2, Gusb, Agl, Gck, Pygl, Amy2a5

Identifier: PW122096
